Organism: Homo sapiens
Source: Enrichr library Rare Diseases GeneRIF ARCHS4 Predictions
Set type: genes associated with a disease
Resource: https://www.ncbi.nlm.nih.gov/gene/about-generif

Genes (199):
ABL1, AC013461.1, ACTN1, ACTN2, ADCY6, ADGRA2, AKT1, AKT1S1, ALPK2, ALPK3, ANKRD1, ANKRD52, ANO6, AP3D1, ARHGAP31, ARHGEF11, ARHGEF17, ATP13A3, ATP2A2, ATP2B4, BAG6, BCAR1, CARM1, CASQ2, CD151,
CD81, CDC42BPB, CENPB, CHMP4B, CHPF2, CKAP4, CKMT2, CLIC4, CLUH, CNOT12, COL18A1, COL4A2, CSRP3, CTNNA1, DAG1, DAPK3, DENND5A, DLST, DVL3, EFEMP2, EIF4G1, ENG, EPAS1, ERF, FABP3,
FHL2, FHOD3, FKBP10, FLII, FLNA, FSTL1, FURIN, FYCO1, GANAB, GPC1, HDLBP, HEG1, HRC, HSPB7, HSPG2, INF2, INPPL1, ITGB1, ITGB5, JCAD, JPH2, KANK2, KDM5C, KIF13A, KIF1C,
KIRREL1, LAMA2, LAMB1, LAMB2, LAMC1, LAMP1, LDB3, LIMS2, LRP1, MAP4, MAP7D1, MAPKAPK2, MEGF8, MFN2, MGAT1, MGAT4B, MMP14, MMP15, MPRIP, MRC2, MYBPC3, MYH6, MYH7, MYH9, MYL3,
MYL4, MYL7, MYL9, MYO18A, MYO1C, MYOCD, MYOM1, MYOM2, MYOZ2, MYZAP, NACC1, NCOR2, NDST1, NEBL, NECTIN2, NFE2L1, NIBAN2, NID1, NID2, NKX2-5, NUCB1, OGDH, PACSIN3, PALM2AKAP2, PDE4DIP,
PDLIM5, PHRF1, PLEKHM2, PLN, PLOD1, PLXND1, POFUT2, POPDC2, PPP1R12B, PPP1R12C, PRKACA, PRRC2A, PVR, PXDC1, RAB35, RHOQ, RP11-415I12.2, RRAS, RRBP1, RYR2, SAMD4A, SCAF1, SCN5A, SDF4, SEC61A1,
SELENON, SERPINH1, SH3PXD2A, SKI, SLC12A4, SLC39A7, SLC41A1, SLC4A2, SMG5, SMTN, SMYD1, SNTA1, SNX33, SNX9, SORBS3, SPEG, SPSB1, SPTBN1, SRF, STRN4, STYXL2, SUPT6H, SVIL, SYDE1, SYNPO,
SYNPO2L, SZRD1, TAOK2, TBX5, TFE3, TIMP2, TLN1, TMEM63B, TNNC1, TNS1, TPCN1, TPM2, TRIP10, TSPAN9, TTYH3, UBR4, UNC45B, UPF1, WDR1, XIRP1, ZBTB47, ZC3H7B, ZDHHC5, ZNF865

Gene set: Fallot tetralogy
